# monoatomic anion transport (GO:0006820)

Organism: Mus musculus
Source: miEAA, GO Annotations indirect mature

microRNAs (39):
- mmu-miR-3097-3p
- mmu-miR-466k
- mmu-miR-19b-3p
- mmu-miR-129-1-3p
- mmu-miR-466l-3p
- mmu-miR-136-5p
- mmu-miR-467b-5p
- mmu-miR-324-3p
- mmu-miR-466p-5p
- mmu-miR-680
- mmu-miR-466i-5p
- mmu-miR-17-5p
- mmu-miR-301b-3p
- mmu-miR-466d-5p
- mmu-miR-181a-5p
- mmu-miR-362-3p
- mmu-miR-329-3p
- mmu-miR-466l-5p
- mmu-miR-3470a
- mmu-miR-717
- mmu-miR-1199-5p
- mmu-miR-1306-5p
- mmu-miR-466e-5p
- mmu-miR-425-5p
- mmu-miR-1843a-3p
- mmu-miR-331-3p
- mmu-miR-1896
- mmu-let-7b-5p
- mmu-miR-712-5p
- mmu-miR-3064-5p
- mmu-miR-202-5p
- mmu-miR-129-2-3p
- mmu-miR-1187
- mmu-miR-802-5p
- mmu-miR-466a-5p
- mmu-miR-3089-3p
- mmu-miR-129-5p
- mmu-miR-804
- mmu-miR-3085-3p
